[Bacillus] caldovelox: curated Gene Ontology annotations
Source: UniProt-GOA
Evidence codes: IDA direct assay; ISS sequence or structural similarity

arginine metabolic process (biological process, GO:0006525)
- rocF (Arginase): involved in, IDA PMID:25447142

arginase activity (molecular function, GO:0004053)
- rocF: enables, ISS; enables, IDA PMID:25447142
